GO term: structural molecule activity
Species: Homo sapiens
Database: Gene Ontology annotations
Description: The action of a molecule that contributes to the structural integrity of a complex.
Identifier: GO:0005198
Parent terms: is a molecular_function
Child terms with annotated genes: structural constituent of ribosome (195); structural constituent of cytoskeleton (126); extracellular matrix structural constituent (183); structural constituent of eye lens (23); structural constituent of bone (2); structural constituent of muscle (45); structural constituent of nuclear pore (25); structural constituent of myelin sheath (11); structural constituent of skin epidermis (63); structural constituent of chromatin (65); structural molecule activity conferring elasticity (11); structural constituent of synapse (33); structural constituent of cytoplasmic lattice (5); protein complex scaffold activity (24); structural constituent of proteasome (12); structural constituent of nuclear lamina (2)
Aspect: molecular function
Further genes annotated only to more specific terms: 691
Evidence codes: IBA biological aspect of ancestor; IDA direct assay; IEA electronic annotation; IMP mutant phenotype; ISS sequence or structural similarity; NAS non-traceable author statement; TAS traceable author statement

Genes annotated directly (93):
- EVPL (envoplakin): enables, TAS PMID:8707850; IBA
- ROCK2 (Rho associated coiled-coil containing protein kinase 2): enables, NAS PMID:9933571
- PRPH (peripherin): enables, NAS PMID:1378416; IEA
- TUBA1B (tubulin alpha 1b): enables, TAS PMID:12090300
- SPRR1B (small proline rich protein 1B): enables, TAS PMID:1438308
- FGG (fibrinogen gamma chain): enables, IDA PMID:8910396
- CLTC (clathrin heavy chain): enables, NAS PMID:1765375; IEA
- GNL1 (G protein nucleolar 1): enables, NAS PMID:8180467
- LAMB1 (laminin subunit beta 1): enables, NAS PMID:10842354; NAS PMID:1975589
- DCTN3 (dynactin subunit 3): enables, TAS PMID:9722614
- APOE (apolipoprotein E): enables, TAS (has input lipoprotein particle) PMID:22138302
- TGM3 (transglutaminase 3): enables, IDA PMID:5038456
- PNN (pinin, desmosome associated protein): enables, NAS PMID:8922384
- NPHP4 (nephrocystin 4): enables, NAS PMID:12006559
- LAMA3 (laminin subunit alpha 3): enables, NAS PMID:8586427
- SPRR2E (small proline rich protein 2E): enables, TAS PMID:3133554
- STX2 (syntaxin 2): enables, IDA PMID:22226963
- TUBG2 (tubulin gamma 2): enables, TAS PMID:10903841; IEA
- SPAG4 (sperm associated antigen 4): enables, TAS PMID:9691178
- TUBGCP3 (tubulin gamma complex component 3): enables, NAS PMID:9566967
- MATR3 (matrin 3): enables, TAS PMID:2033075
- COL4A3 (collagen type IV alpha 3 chain): enables, NAS PMID:3025878
- LYRM4 (LYR motif containing 4): enables, IDA (occurs in mitochondrial [2Fe-2S] assembly complex) PMID:28634302; IBA
- CRYAA (crystallin alpha A): enables, IDA PMID:16303126; IEA
- LAMB3 (laminin subunit beta 3): enables, NAS PMID:7550320
- CDC50A (cell division cycle 50 P4-ATPase accessory subunit A): enables, IDA (part of phospholipid translocation; occurs in phospholipid-translocating ATPase complex) PMID:32493773
- KRT82 (keratin 82): enables, IDA PMID:35145093
- LLGL1 (LLGL scribble cell polarity complex component 1): enables, TAS PMID:7542763
- PANX2 (pannexin 2): enables, ISS
- ODF2 (outer dense fiber of sperm tails 2): enables, TAS PMID:10072582
- JUP (junction plakoglobin): enables, NAS PMID:22889254
- LAMA2 (laminin subunit alpha 2): enables, TAS PMID:2185464
- LAMB2 (laminin subunit beta 2): enables, NAS PMID:7698745
- KRT37 (keratin 37): enables, TAS PMID:9756910; IEA
- LMNA (lamin A/C): enables, TAS PMID:3453101; TAS PMID:8344919
- KRT85 (keratin 85): enables, TAS PMID:9084137
- DSP (desmoplakin): enables, IBA; IEA
- PANX3 (pannexin 3): enables, ISS
- NUMA1 (nuclear mitotic apparatus protein 1): enables, TAS PMID:1541630
- B2M (beta-2-microglobulin): enables, IDA (part of peptide antigen assembly with MHC class I protein complex; occurs in endoplasmic reticulum) PMID:36104323
- IBSP (integrin binding sialoprotein): enables, IDA PMID:24103036
- ARC (activity regulated cytoskeleton associated protein): enables, IDA (occurs in virus-like capsid) PMID:33175445; IBA
- OLFM4 (olfactomedin 4): enables, IDA PMID:16566923
- MAP1A (microtubule associated protein 1A): enables, NAS PMID:8812494
- UPK1B (uroplakin 1B): enables, NAS PMID:9935153; IBA
- LAMC3 (laminin subunit gamma 3): enables, TAS PMID:10225960
- BGLAP (bone gamma-carboxyglutamate protein): enables, NAS PMID:10486212
- CRYBB2 (crystallin beta B2): enables, NAS PMID:8224918
- MAP1B (microtubule associated protein 1B): enables, NAS PMID:1881920
- JAG1 (jagged canonical Notch ligand 1): enables, NAS PMID:10679295
- FGB (fibrinogen beta chain): enables, IDA PMID:8910396
- PANX1 (pannexin 1): enables, ISS; IEA
- TUBB (tubulin beta class I): enables, TAS PMID:12090300
- MPZ (myelin protein zero): enables, NAS PMID:7693129
- SPRR3 (small proline rich protein 3): enables, TAS PMID:9889002
- ASPH (aspartate beta-hydroxylase): enables, TAS PMID:11007777
- SEPTIN7 (septin 7): enables, TAS PMID:8037772
- SEPTIN4 (septin 4): enables, TAS PMID:9889007
- CYLC1 (cylicin 1): enables, NAS PMID:8354692
- HMOX1 (heme oxygenase 1): enables, IMP PMID:19556236
- TUBA1C (tubulin alpha 1c): enables, TAS PMID:12090300
- MPZL1 (myelin protein zero like 1): enables, TAS PMID:9792637
- CRYAB (crystallin alpha B): enables, IDA PMID:16303126; IEA
- SEPTIN5 (septin 5): enables, TAS PMID:9611266
- PPL (periplakin): enables, IBA; IEA
- KRT75 (keratin 75): enables, TAS PMID:9856802
- POPDC1 (popeye domain cAMP effector 1): enables, IDA PMID:16188940; IBA
- HMGCL (3-hydroxy-3-methylglutaryl-CoA lyase): enables, IDA PMID:12464283
- ANK1 (ankyrin 1): enables, NAS PMID:9430667
- MAP4 (microtubule associated protein 4): enables, TAS PMID:1905296
- KRT34 (keratin 34): enables, NAS PMID:9756910; IEA
- INSR (insulin receptor): enables, IDA PMID:1898103
- NDUFAB1 (NADH:ubiquinone oxidoreductase subunit AB1): enables, IDA (occurs in mitochondrial [2Fe-2S] assembly complex) PMID:28634302
- NPHP1 (nephrocystin 1): enables, NAS PMID:12006559
- KRT38 (keratin 38): enables, TAS PMID:9756910; IEA
- MAP7 (microtubule associated protein 7): enables, TAS PMID:8408219
- IGF1R (insulin like growth factor 1 receptor): enables, IDA PMID:1846292
- KRT12 (keratin 12): enables, NAS PMID:9171831; IEA
- SEC13 (SEC13 homolog, nuclear pore and COPII component): enables, IEA; IBA
- TLN2 (talin 2): enables, NAS PMID:10320934
- PLP1 (proteolipid protein 1): enables, TAS PMID:2479017
- CLDN3 (claudin 3): enables, IDA (part of cell-cell junction maintenance; part of negative regulation of phosphate transmembrane transport; occurs in tight junction) PMID:36008380; IEA
- FGA (fibrinogen alpha chain): enables, IMP (occurs in blood vessel; occurs in endothelial cell) PMID:10891444; IDA PMID:8910396
- PGM5 (phosphoglucomutase 5): enables, NAS PMID:8631316
- CROCC (ciliary rootlet coiled-coil, rootletin): enables, ISS; IEA
- ATP5F1D (ATP synthase F1 subunit delta): enables, IDA PMID:29499186
- EIF3A (eukaryotic translation initiation factor 3 subunit A): enables, NAS PMID:9150439
- KLHL3 (kelch like family member 3): enables, TAS PMID:10843806
- TUBA1A (tubulin alpha 1a): enables, TAS PMID:12090300
- MAP2 (microtubule associated protein 2): enables, NAS PMID:9588626
- LAD1 (ladinin 1): enables, TAS PMID:9119369; IEA
- MAPK8IP2 (mitogen-activated protein kinase 8 interacting protein 2): enables, TAS PMID:10490659
- SPRR1A (small proline rich protein 1A): enables, TAS PMID:8325635

Genes annotated directly: enables, IEA (107):
- EPB41L1 (erythrocyte membrane protein band 4.1 like 1)
- ERVK-10 (endogenous retrovirus group K member 10)
- CLTCL1 (clathrin heavy chain like 1)
- KRTAP3-2 (keratin associated protein 3-2)
- ARCN1 (archain 1 coat protein complex I subunit delta)
- ACTN1 (actinin alpha 1)
- KRTAP16-1 (keratin associated protein 16-1)
- CLDN1 (claudin 1)
- CLDN25 (claudin 25)
- KRT14 (keratin 14)
- SEH1L (SEH1 like nucleoporin)
- ERVK-5 (endogenous retrovirus group K member 5)
- KRTAP3-3 (keratin associated protein 3-3)
- SNTB2 (syntrophin beta 2)
- KRT28 (keratin 28)
- KRT20 (keratin 20)
- KRT10 (keratin 10)
- PLEC (plectin)
- HERVK_113
- KRT27 (keratin 27)
- KRT39 (keratin 39)
- KRTAP3-1 (keratin associated protein 3-1)
- ERVK-19 (endogenous retrovirus group K member 19, envelope)
- KRTAP29-1 (keratin associated like protein 29-1)
- KRT26 (keratin 26)
- KRT222 (keratin 222)
- CLDN34 (claudin 34)
- A0AAQ5BHU3
- ERVK-9 (endogenous retrovirus group K member 9)
- KRTAP26-1 (keratin associated protein 26-1)
- KRT31 (keratin 31)
- KRT23 (keratin 23)
- KRTAP13-1 (keratin associated protein 13-1)
- CLDN18 (claudin 18)
- KRT33B (keratin 33B)
- CLDN15 (claudin 15)
- ERVK-7 (endogenous retrovirus group K member 7)
- CLDN24 (claudin 24)
- CLDN8 (claudin 8)
- ERVK-21 (endogenous retrovirus group K member 21, envelope)
- FLG2 (filaggrin 2)
- CLDN14 (claudin 14)
- SNTA1 (syntrophin alpha 1)
- ERVK13-1 (endogenous retrovirus group K13 member 1)
- TUBG1 (tubulin gamma 1)
- KRT25 (keratin 25)
- KRT17 (keratin 17)
- CLDN20 (claudin 20)
- CLDN5 (claudin 5)
- KRTAP24-1 (keratin associated protein 24-1)
- SNTB1 (syntrophin beta 1)
- KRT24 (keratin 24)
- NEFM (neurofilament medium chain)
- TTN (titin)
- KRTAP25-1 (keratin associated protein 25-1)
- SNTG1 (syntrophin gamma 1)
- LOC100653049 (keratin, type I cuticular Ha4)
- CLDN17 (claudin 17)
- ERVK-25 (endogenous retrovirus group K member 25)
- ACTN2 (actinin alpha 2)
- ERVK-18 (endogenous retrovirus group K member 18)
- KRT18 (keratin 18)
- CLDN22 (claudin 22)
- CLDN10 (claudin 10)
- KRT15 (keratin 15)
- CLDN7 (claudin 7)
- CLDN2 (claudin 2)
- CLDN9 (claudin 9)
- VCL (vinculin)
- KRTAP13-2 (keratin associated protein 13-2)
- KRT9 (keratin 9)
- KRT16 (keratin 16)
- KRT19 (keratin 19)
- CTNNA1 (catenin alpha 1)
- ERVK-6 (endogenous retrovirus group K member 6, envelope)
- CLDN23 (claudin 23)
- BFSP2 (beaded filament structural protein 2)
- COPB2 (coat protein complex I subunit beta 2)
- SNTG2 (syntrophin gamma 2)
- EPB41L3 (erythrocyte membrane protein band 4.1 like 3)
- KRT32 (keratin 32)
- ERVK-24 (endogenous retrovirus group K member 24)
- CLDN11 (claudin 11)
- KRT35 (keratin 35)
- COPA (coat protein complex I subunit alpha)
- COPG2 (coat protein complex I subunit gamma 2)
- ERVK-8 (endogenous retrovirus group K member 8, envelope)
- OC90 (otoconin 90)
- CTNNA2 (catenin alpha 2)
- KRT36 (keratin 36)
- KRTAP27-1 (keratin associated protein 27-1)
- KRTAP11-1 (keratin associated protein 11-1)
- CLTB (clathrin light chain B)
- CLDN16 (claudin 16)
- COPG1 (coat protein complex I subunit gamma 1)
- KRT40 (keratin 40)
- KRT33A (keratin 33A)
- EPB41L2 (erythrocyte membrane protein band 4.1 like 2)
- KRT13 (keratin 13)
- CLTA (clathrin light chain A)
- CLDN4 (claudin 4)
- COPE (coat protein complex I subunit epsilon)
- EPB41 (erythrocyte membrane protein band 4.1)
- FLG (filaggrin)
- COPB1 (coat protein complex I subunit beta 1)
- CLDN6 (claudin 6)
- CLDN19 (claudin 19)

Genes annotated directly: enables, IBA (15):
POPDC2, UPK2, PSMD6, POPDC3, SEC31A, PSMD11, ACTL7A, MACF1, ACTL7B, EPPK1, GPS1, VPS25, DST, SEC31B, PSMD13

Complexes and other annotated entities (4):
- Clathrin, endocytosis-mediating complex, CLTB variant: enables, NAS PMID:30975920
- COPI vesicle coat complex, COPG1-COPZ1 variant: enables, NAS PMID:33378371
- COPI vesicle coat complex, COPG1-COPZ2 variant: enables, NAS PMID:33378371
- COPI vesicle coat complex, COPG2-COPZ1 variant: enables, NAS PMID:33378371
